Gene set: ZNF706
Species: Homo sapiens
Database: Harmonizome dataset Pathway Commons Protein-Protein Interactions
Description: zinc finger protein 706.  (NCBI Entrez Gene Database, 51123)
Link: http://www.ncbi.nlm.nih.gov/gene/51123
Set type: interacting protein
Association: protein-protein associations from low-throughput or high-throughput protein-protein interaction data
Measurement: association by data aggregation

Genes (7):
- UBC (ubiquitin C)
- TXNDC5 (thioredoxin domain containing 5)
- NRF1 (nuclear respiratory factor 1)
- RAC3 (Rac family small GTPase 3)
- APP (amyloid beta precursor protein)
- CIT (citron rho-interacting serine/threonine kinase)
- ATP6V1A (ATPase H+ transporting V1 subunit A)
